Organism: Mus musculus
Source: miEAA, miRTarBase mature

microRNAs (1):
- mmu-miR-15a-5p

microRNA set: Amotl2
